Organism: Canis lupus familiaris
Source: Gene Ontology annotations
Aspect: biological process
Evidence codes: IEA electronic annotation

Genes annotated directly (1):
- TTBK2 (tau tubulin kinase 2): involved in, IEA

GO term: cerebellar granule cell precursor tangential migration
The early migration of granule cell precursors in which cells move orthogonal to the direction of radial migration and ultimately cover the superficial zone of the cerebellar primordium.
Identifier: GO:0021935
Parent terms: is a hindbrain tangential cell migration
